RUNX1 (RUNX family transcription factor 1)
Homo sapiens, ChEA3 tissue library, adipose

Content: genes co-expressed with the factor in samples of this tissue

Co-expressed genes (300):
POFUT4, C17orf107, CDK14, MYO1E, ATP8B1, MMP2, DAB2, CTU2, SH3BP4, KCNIP4, HOXA1, ZSCAN12P1, CDH11, SUV39H2, GBA1LP, KIF26B, SLC22A15, MYOF, FAP, CLBA1, SAMTOR, SYMPK, VCAN, LTBP2, THBS2,
FAM86EP, SERPINE3, PTK7, GAPDHP2, RP11-110J1.2, RIN3, KLC3, VENTXP4, AL353662.1, VDR, PARP4P2, TSHZ3, DYNLT4, EIF3LP2, FGF9, RPL3P8, RP11-832N8.1, RP11-124D2.7, KB-67B5.12, GAPDHP33, CACNA1C, CSTL1, RPL7AP64, TGIF1, SERINC4,
BASP1, UTS2, RP11-196I18.3, FTLP3, PPP1R13L, ASGR1, RUNX2, ATP2A2, LINC02693, ATXN1, BTBD10, SLC4A7, ANTXR1, CENPI, ZSWIM4, LAMC2, MTCL1, CSMD2, SPP2, ATP8B2, PTGIS, PTPRN, ADAM12, ABHD17B, OSBPL8,
TMEM92, DSE, NSMCE3, C10orf95, ADAM10, CEMIP, NDUFC2-KCTD14, THBS1, ZNF398, ZNF516, EEIG1, FRMD6, DPP4, RPL19P14, UGDH, COL5A1, MYO9B, BAX, P4HA2, FAM20A, HMGXB3, ZKSCAN4, MMP14, ZCCHC4, ALDH8A1,
RNF8, TESK2, RP11-804M7.1, DUSP5, POMK, SSH1, ANKMY1, FN1, FLNC, PLK3, ZNF85, MRC2, NSUN6, TGFBR1, LRP12, FARP1, VASN, RPL6P27, MARCKS, COL16A1, HHIPL1, SYNJ2, MTND5P11, GLIPR1L2, SMYD3,
P4HA3, OSBPL3, GLIS3, GALNT10, TTL, SH3PXD2B, ARMC9, PODNL1, ALPK2, SEC24D, DCAF10, CLIP2, KIAA1549L, COL12A1, BHLHE22, AP2A2, PDGFRA, ARNT2, SORCS2, NFATC4, BRIX1, PRR14L, MYO1B, PTPRH, SIGLEC7,
TIAM1, ATP13A3, CD109, CHSY1, FRMPD1, COL6A3, AC010886.2, CNN2, MOB1B, CDH2, GLI2, IER5L, ZNF829, MAP1A, MICAL2, ZBTB38, IL12RB1, PRKCA, SH3RF1, QSOX1, ENTPD7, SERTAD2, YOD1, CREB3L1, TRAPPC14,
AHNAK2, CNGA3, MBOAT2, RBM15, KDM5B, RAI14, SCN8A, LATS2, SPHK1, SLFNL1, CLCN5, LOX, INTS7, INSYN2B, LIMK1, RSPH3, SLC7A1, SLC38A2, MTMR2, MYO1D, TEX2, MTHFD2, PLXNA1, PPBP, CHRNB2,
CTR9, ALDH1L2, TPM4, TENM3, EPC2, POU5F2, EMILIN1, GARS1, TRPV4, MIEF2, CTBS, IFT22, RAB33A, COL1A2, NREP, CCDC136, EPG5, ANKLE2, HIF1A, ADRA2B, PCDHGB5, MEIS3, GNB4, TENM2, MTHFD1L,
SCRN1, TTC28, CBS, GLG1, DDAH1, CCN1, TPBG, ZNF281, VMP1, EDEM1, EXT1, TOPORS, SNAI2, CSNK2A3, ACTR3, EPHB3, BMAL2, TSNARE1, GRK6, NANS, CCDC57, PTPRT, P3H3, ABHD17C, DACT1,
TRAM2, LAMA1, BCL2L11, KDM4B, CNTNAP1, GPATCH3, BEND6, PIP5K1A, GPR161, METRNL, GPR176, SPOCK1, CLCF1, UTP25, TRIO, KCNK2, FGF7, MED1, MARCHF4, RP11-81B10.2, LAMP2, NLN, MAN2A1, SLC9A7P1, NEK6,
SCARF2, MAP2K3, HOMER1, TNC, FKBP10, TMEM131, RAB27B, COL6A2, ACTBP7, IGF1R, RAB11FIP5, WEE1, NUTM2D, PTPRD, SGK1, FAM133CP, UBE2D3P3, ARFGAP1, NUP98, ARL4C, ROR2, IER3, ZNF518B, TUFT1, CLSTN1
